Organism: Drosophila melanogaster
Source: Gene Ontology annotations
Aspect: biological process
Evidence codes: IMP mutant phenotype; ISS sequence or structural similarity

Genes annotated directly (3):
- CG5567 (uncharacterized protein): involved in, ISS
- Pepck1 (Phosphoenolpyruvate carboxykinase 1): involved in, IMP PMID:25916830
- Pepck2 (Phosphoenolpyruvate carboxykinase 2): involved in, IMP PMID:25916830

GO term: glycerol biosynthetic process
The chemical reactions and pathways resulting in the formation of glycerol, 1,2,3-propanetriol, a sweet, hygroscopic, viscous liquid, widely distributed in nature as a constituent of many lipids.
Identifier: GO:0006114
Synonyms: glycerol anabolism; glycerol biosynthesis; glycerol formation; glycerol synthesis
Parent terms: is a glycerol metabolic process; is a alditol biosynthetic process
